FleN iModulon
Pseudomonas aeruginosa PAO1, iModulonDB, dataset precise364

Regulator: FleN
Function: Bacterial chemotaxis
Category: Structural Components
Overlap with the known regulon: precision 38%, recall 69%
Method: independent component analysis of an RNA expression compendium
Expression variance explained: 0.42%

Member genes:
- gcdH (PA0447): glutaryl-CoA dehydrogenase [Lipid transport and metabolism]
- flgB (PA1077): flagellar basal-body rod protein FlgB [Cell motility]
- flgC (PA1078): flagellar basal body rod protein FlgC [Cell motility]
- flgD (PA1079): flagellar basal body rod modification protein [Cell motility]
- flgE (PA1080): flagellar hook protein FlgE [Cell motility]
- flgF (PA1081): flagellar basal body rod protein FlgF [Cell motility]
- flgG (PA1082): flagellar basal body rod protein FlgG [Cell motility]
- flgH (PA1083): flagellar basal body L-ring protein [Cell motility]
- flgI (PA1084): flagellar basal body P-ring protein [Cell motility]
- flgJ (PA1085): peptidoglycan hydrolase FlgJ [Cell motility]
- flgK (PA1086): flagellar hook-associated protein FlgK [Cell motility]
- PA1088: hypothetical protein [Secondary metabolites biosynthesis, transport, and catabolism]
- PA1089: hypothetical protein [Amino acid transport and metabolism]
- fleS (PA1098): two-component sensor [Signal transduction mechanisms]
- fleR (PA1099): two-component response regulator [Signal transduction mechanisms]
- fliE (PA1100): flagellar hook-basal body complex protein FliE [Cell motility]
- fliF (PA1101): flagellar MS-ring protein [Cell motility]
- fliG (PA1102): flagellar motor switch protein FliG [Cell motility]
- PA1103: flagellar assembly protein FliH [Cell motility]
- fliI (PA1104): flagellum-specific ATP synthase [Cell motility]
- fliJ (PA1105): flagellar biosynthesis chaperone [Cell motility]
- PA1441: hypothetical protein [Cell motility]
- fliQ (PA1447): flagellar biosynthesis protein FliQ [Cell motility]
- flhA (PA1452): flagellar biosynthesis protein FlhA [Cell motility]
- flhF (PA1453): flagellar biosynthesis regulator FlhF [Cell motility]
- PA1967: hypothetical protein
- PA2955: hypothetical protein [Function unknown]
- PA3177: hypothetical protein [Signal transduction mechanisms]
- PA3350: flagellar basal body P-ring biosynthesis protein FlgA [Cell motility]
